Organism: Homo sapiens
Source: ChEA3 tissue library, skin
Content: genes co-expressed with the factor in samples of this tissue

Co-expressed genes (300):
ZNF865, ARHGDIA, SCAF1, NSMF, HSF1, CTDNEP1, EPN1, REXO1, AKT1S1, ZNF358, GNB2, BTBD2, AP2A1, SORBS3, ZBTB45, MLLT1, SZRD1, CLPTM1, FKBP8, CSNK1G2, PRKACA, TRAF7, ZNF777, STARD3, MED16,
B4GALT2, MGAT4B, CIZ1, TMEM259, TLE5, PIK3R2, PPDPF, LMF2, CIC, SF3A2, SDF4, TMEM184B, RAB5C, GSK3A, RAB11B, MAPK7, GNA11, PPP6R1, DGKZ, MAPKAPK2, EVI5L, TFE3, SGTA, GRINA, PTPN23,
MAP2K2, TMUB1, SLC2A4RG, CNOT3, RAB1B, ZDHHC1, NUCB1, STRN4, PPP1R12C, USF2, FZR1, NELFB, ZNF653, ELK1, SCYL1, RNF126, PLXNB2, RELA, RAB35, ATXN7L3, RANBP3, SELENON, PPP1R9B, CCDC106, MAF1,
KCTD17, YKT6, CDK16, FAAP100, CDC42EP1, ATN1, GPR137, INF2, MBD3, SCAMP4, RALY, UPF1, PRKCSH, INO80E, KLF16, GTPBP6, BAG6, WDTC1, RBM42, CALM3, GNAI2, RAB11FIP3, CARM1, ZC3H3, HGS,
BAX, PNPLA2, LLGL1, DCAF15, PTMS, LRFN4, ZNF787, U2AF2, SSBP4, NDST1, IRAK1, AKT2, TBC1D9B, MED25, TSC22D4, HNRNPUL2-BSCL2, CHMP4B, HOMER3, FASTK, PSKH1, MAP7D1, ANAPC2, TMEM250, UBALD1, CYB5R3,
ZYX, AKT1, CUEDC1, DOHH, TELO2, UBE2J2, PCNX3, CHMP1A, SIN3B, ZNF598, RABL6, ZNF512B, DAPK3, ATXN2L, MARK4, MTA1, ZNF205, SIX5, RP11-603B24.2, CORO1B, LRP3, MGRN1, TMEM129, ADAT3, TSSK6,
FBRS, UBXN6, TGFB1, PHETA1, SF1, DLST, RFNG, KHSRP, SHKBP1, RHOT2, SYMPK, TAF6, PPP1R14B, TSPAN17, NDOR1, KLC2, PACS1, DLGAP4, ZER1, ZNF219, PCBP4, DDA1, SART1, MADCAM1, NCOR2,
PIP5K1C, STK11, CHPF, SLC38A10, ATAD3A, BCAR1, CDIPT, P4HB, ABHD16B, INTS15, CAMTA2, RAVER1, NCLN, PTPA, XAB2, HIRA, ZC3H7B, ERF, AP2A2, MIB2, ABL1, TNPO2, VPS37C, CSNK1D, GJD3,
PPP5C, IMPDH1, ATF5, RPS6KA4, TAOK2, PFKL, COPE, OTUD5, PRR7, ATP6V0C, PIEZO1, SRM, GPAA1, TBKBP1, NLGN2, CRTC2, PLEKHM2, SLC25A39, RIN3, GRN, FBXW5, MYPOP, NADK, GNAS, SLC39A13,
UBTD1, SF3B4, MAZ, MED24, SKI, LRP10, FPGS, PNPLA6, INPPL1, RPL28, SLC12A4, TCEA2, GPC1, TRABD, LZTS2, LAMP1, STUB1, INTS1, SAMD4B, TAB1, CASKIN2, CCAR2, TMEM198, TP53I13, MBD6,
ZNF837, CENPB, NACC1, MTSS2, DVL3, MLF2, CACTIN, RBM15B, TRIR, ST6GALNAC6, PTOV1, CHERP, UBA1, DAP, CSK, SLC75A1, SENP3, CDC37, RIPOR1, CD151, PGAP6, ABHD12, MRPL4, SLC4A2, GFER,
WASH7P, PCBP1, IRF2BP1, PEA15, TRMT61A, PTBP1, CTB-50L17.10, MBOAT7, VARS1, LRRC73, POLR2A, FAM234A, CCDC124, ZFAND3, FURIN, SEPTIN9, TADA3, SLC25A6, MRPL12, PEX10, PFN1, SH3GL1, TNFRSF1A, SEC61A1, PRRC2A

Transcription factor: WIZ (WIZ zinc finger)
